Organism: Homo sapiens
Source: Harmonizome dataset COMPARTMENTS Text-mining Protein Localization Evidence Scores
Set type: cellular component
Association: protein-cellular component associations from automated text-mining of biomedical literature
Measurement: association by text-mining

Genes (55):
- RRBP1 (ribosome binding protein 1)
- ALB (albumin)
- LRSAM1 (leucine rich repeat and sterile alpha motif containing 1)
- F2 (coagulation factor II, thrombin)
- F3 (coagulation factor III, tissue factor)
- EGF (epidermal growth factor)
- HSD17B12 (hydroxysteroid 17-beta dehydrogenase 12)
- RELT (RELT TNF receptor)
- F7 (coagulation factor VII)
- AMY1B (amylase alpha 1B)
- AMY1C (amylase alpha 1C)
- AMY1A (amylase alpha 1A)
- IFNE (interferon epsilon)
- MLX (MAX dimerization protein MLX)
- PRAC1 (PRAC1 small nuclear protein)
- KLK3 (kallikrein related peptidase 3)
- LCN2 (lipocalin 2)
- SEM1 (SEM1 26S proteasome subunit)
- NALF2 (NALCN channel auxiliary factor 2)
- COASY (Coenzyme A synthase)
- FAH (fumarylacetoacetate hydrolase)
- AMACR (alpha-methylacyl-CoA racemase)
- CST3 (cystatin C)
- NCBP1 (nuclear cap binding protein subunit 1)
- SMR3B (submaxillary gland androgen regulated protein 3B)
- ELOVL6 (ELOVL fatty acid elongase 6)
- LYZ (lysozyme)
- HES7 (hes family bHLH transcription factor 7)
- IL6 (interleukin 6)
- INS (insulin)
- TECR (trans-2,3-enoyl-CoA reductase)
- REN (renin)
- FXYD5 (FXYD domain containing ion transport regulator 5)
- CYP11B1 (cytochrome P450 family 11 subfamily B member 1)
- GOT1 (glutamic-oxaloacetic transaminase 1)
- SQLE (squalene epoxidase)
- WIPF2 (WAS/WASL interacting protein family member 2)
- SH3BP5 (SH3 domain binding protein 5)
- MUL1 (mitochondrial E3 ubiquitin protein ligase 1)
- NAAA (N-acylethanolamine acid amidase)
- AMY2A (amylase alpha 2A)
- CAT (catalase)
- P4HTM (prolyl 4-hydroxylase, transmembrane)
- GOT2 (glutamic-oxaloacetic transaminase 2)
- TBXA2R (thromboxane A2 receptor)
- FTL (ferritin light chain)
- FTH1 (ferritin heavy chain 1)
- BCKDHA (branched chain keto acid dehydrogenase E1 subunit alpha)
- SCO2 (synthesis of cytochrome C oxidase 2)
- LARS1 (leucyl-tRNA synthetase 1)
- ACP3 (acid phosphatase 3)
- MB (myoglobin)
- HRH2 (histamine receptor H2)
- SERPINC1 (serpin family C member 1)
- KNG1 (kininogen 1)

Gene list: crystalloid
A transient, cytoplasmic organelle found in Plasmodium species that resembles a cytoplasmic inclusion body and whose function is poorly understood. Crystalloids form in ookinetes and disappear after ookinete-to-oocyst transformation. (Gene Ontology, GO_0044312)
